Organism: Drosophila melanogaster
Source: Gene Ontology annotations
Aspect: molecular function
Evidence codes: IBA biological aspect of ancestor; IEA electronic annotation; ISS sequence or structural similarity

Genes annotated directly (1):
- Ass: enables, IEA; ISS; IBA

GO term: argininosuccinate synthase activity
Catalysis of the reaction: ATP + L-citrulline + L-aspartate = AMP + diphosphate + (N(omega)-L-arginino)succinate.
Identifier: GO:0004055
Parent terms: is a ligase activity, forming carbon-nitrogen bonds
